Organism: Mus musculus
Source: Enrichr library KOMP2 Mouse Phenotypes 2022
Set type: genes associated with a phenotype
Resource: https://www.mousephenotype.org/

Genes (328):
A1cf, Abcb9, Abcd3, Abhd15, Abtb2, Acad11, Acadm, Acsbg2, Adamts4, Adamtsl4, Adamtsl5, Adgrf5, Adnp2, Adpgk, Aff4, Agbl2, Ago3, Ahcy, Akr1d1, Aldh1b1, Amigo2, Anapc1, Ap4e1, Apeh, Armh3,
Armh4, Arrb2, Art4, Arv1, Ash1l, Tat, Atp13a5, Atp8b1, Atxn7l2, Bach2, Baz1a, Bcl2l11, Bcl7b, Bdkrb1, Bmp4, Bnip2, Brd4, Hpca, Camk1d, Camsap1, Cbx2, Cbx5, Ccdc117, Ccdc122, Ccdc134,
Ccdc50, Ccdc85a, Ccl25, Ccl28, Ccnd2, Ccnt1, Cd200, Cd300a, Cdc20, Cdk19, Cfap53, Chchd10, Chd1, Chd2, Chp2, Chrnb4, Cib1, Cirsr, Cited4, Clcnkb, Cldn12, Cnot10, Col24a1, Comt, Cps1,
Crtac1, Cstf3, Ctsk, Cttnbp2, Cyld, Dbnl, Dclk1, Ddah1, Decr2, Dennd5b, Dguok, Dhx37, Dll1, Dmgdh, Dnaja1, Dnajc17, Dnajc27, Dnmt3a, Dock4, Dok4, Dop1b, Dpm1, Dram1, Dym, Edc4,
Eef2kmt, Efr3b, Ehmt1, Eid2b, Eif4b, Ell2, Elmo1, Espnl, Esrra, Ewsr1, F10, Fam161a, Fbrsl1, Fbxo28, Fbxo47, Fbxw9, Fdx1, Fgf17, Gabra2, Galk2, Gbgt1, Ghrhr, Gmds, Gmnc, Gnb4,
Gnl1, Golph3, Golt1b, Gpa33, Gpr83, Grm7, Gtpbp10, Hectd2, Hhipl1, Hook3, Hsd17b4, Hsp90aa1, Hspb6, Htt, Ifi27, Ift56, Igf2bp3, Ik, Il15, Il1r2, Ints3, Iqgap1, Irx3, Itga8, Kcnc3,
Kif3b, Klhl18, Klrb1, Ky, Lamc3, Lats1, Ldlr, Lgr5, Lpcat2, Lrmda, Lsm1, Lurap1, Lyplal1, Lyst, Map7d1, Mbip, Mcidas, Mcl1, Mcm4, Mettl5, Mmaa, Mmd, Mrpl23, Mthfd2, Mylip,
Myo1g, Naa10, Ndfip2, Ndufa8, Nedd4, Nelfe, Neurl4, Neurod2, Nfkbil1, Nkpd1, Nodal, Myc, Notch1, Npepps, Nphp3, Nrbp1, Nsl1, Nxn, Ogdh, Orc1, Oscar, Papolg, Pcdhb9, Pdcd6ip, Pgbd5,
Phf20l1, Pigh, Pitx2, Pitx3, Pkmyt1, Pkn3, Pla2g2f, Pla2g4e, Plag1, Plcb4, Pls3, Pole3, Polq, Popdc1, Postn, Ppm1a, Ppm1n, Prdm2, Prkag2, Prkra, Prmt9, Prss8, Tep1, Pth1r, Ptp4a2,
Pttg1, Qsox1, Rab3gap1, Rab8a, Ralgapb, Rbmx, Rbpj, Rhbdf1, Ric1, Rnf10, Rnf168, Rnf208, Ror2, Rras, Rspo1, Rxylt1, Sbf1, Scrn3, Sec31a, Septin10, Setd2, Setdb2, Sp5, Sfxn5, Sgms1,
Shc4, Slc13a5, Slc17a1, Slc20a2, Slc22a17, Slc24a3, Slc24a5, Slc25a10, Slc25a24, Slc29a1, Slc30a4, Slc39a10, Slc5a7, Slc6a7, Slc9a9, Snx12, Snx14, Sox14, Spats2, Spr, Spryd3, Srp9, Stimate, Stx3, Stxbp1,
Suv39h2, Syn3, Syncrip, Syne2, Taco1, Taf5, Tanc2, Tbx3, Tecrl, Tenm4, Tent5c, Tepsin, Tfap2b, Tg, Thap1, Tifab, Tigd3, Tm4sf5, Tmem116, Tmem67, Tmem72, Tnfrsf1a, Tnks2, Tpte, Traf6,
Tram2, Trim29, Trim37, Trim56, Trmt2b, Trpm6, Tsen54, Tspan13, Tspan9, Tspoap1, Ttc28, Ttll7, Twist1, U2af1, Ube2o, Ube2w, Ubtf, Ubxn7, Unk, Vgf, Vps51, Vps9d1, Wsb2, Xbp1, Zc3h12c,
Zdhhc22, Zmat5, Znhit2

Set: Increased Grip Strength (MP:0010052)
